superficial stratum of Ist
Mus musculus, Enrichr library Allen Brain Atlas

Set type: genes expressed above or below the brain average in a brain structure
Resource: http://www.brain-map.org/

Up-regulated or higher (301):
Abca1 Abcb7 Abhd15 Acsbg1 Adam20 Adam30 Adgrg6 Aebp1 Ang Ankrd44 Ankrd53 Anxa1 Ap1s2 Apoa5 Apoh Appl2 Arhgap28 Arhgap5 Arl9 Armc2 Arsi Astn2 Atp13a5 Atp2a3 Atpsckmt
B3gnt5 Batf3 Bmp2 Bmp5 Bmp8a Bnc2 Brdt Bst1 Btn2a2 Btnl9 C11ORF63 C11ORF94 C12ORF29 C12ORF56 C16ORF93 C19ORF38 C1ORF185 C3ar1 C3ORF58 C4ORF36 C6ORF118 C7ORF31 Ca9 Cad Calcb
Card11 Casq2 Catsperg2 Cavin1 Cbln3 Ccdc125 Cd209b Cd300a Cd93 Cecr2 Cenpi Cep76 Cfap184 Cfh Chd7 Cip2a Cited1 Cnot6 Col18a1 Col1a1 Col1a2 Col4a6 Crygb Csf2ra Csf3r
Csrp3 Cst5 Cst6 CTRB2 Cutc CXORF23 Cyb5r2 Cyth4 Decr1 Dhx35 Dkk1 Dmrtb1 Dnmt3l Dock5 Drd5 Dtl Ednra Efcab9 Efemp1 Efna2 En2 Exph5 Fabp4 Fam151b Fcgrt
Fgf7 Fmn1 Foxd1 Gata4 Gdf10 Ggps1 Gigyf2 Gja5 Gjd3 Gldn Gng13 Gpr149 Gpr65 Grid2 Gstcd Hbegf Heatr5a Heca Hepacam HIST2H2BF Hoxc9 Hunk Hus1 Ifna4 Ikzf4
Il18r1 Il1f10 Il1rl1 Il24 Iqcf5 Irx4 Itih2 Kcnk5 Kctd19 Kitl Klf11 Klhdc7a Klk10 Knl1 Nrl Lcp2 Lgi4 Lhpp Lhx1 Lilrb4a Lipk Lipm LOC100507656 LOC730159 Lrig3
Lrrc19 Lrriq4 Ly6g6d Mad2l1 Mad2l1bp Magee2 Magt1 Map3k14 Map3k6 Map7d3 Mbd3l1 Mcat Metrn Mgp Mmp10 Mmp21 Mmp27 Mocs3 Mrc2 Mustn1 Mxra8 Mybpc3 Myl2 Myo15a Myo1f
Myo1h Nek2 Nek3 Neurod1 Neurog2 Nhej1 Nid1 Nid2 Ninl Nkg7 Nlrc3 Nphs2 Nr6a1 Ntn1 Oas2 Ogg1 Or13d1 Or1m1 Or2t1 Or4k2 Or51d1 Or8i2 P2rx1 Palld Papolb
Paqr6 Parp10 Parp12 Pax5 PCDHGB3 Pcp2 Pfkfb1 Pheta2 Phf8 Phtf1 Pign Piwil4 Plxdc1 Pms2 Pnma3 Polg2 Pou4f2 Pou4f3 Prkag3 Prr16 Prss57 Prss58 Psd2 Ptch1 Pth2r
Ptprc Ptprm Pth Pxk Rbm39 REG1B Rgs9bp Rhcg Rhoh Ripor3 Rnf111 Rpe65 Rpgrip1l S100a6 Spic Serpinh1 Shroom4 Slc16a3 Slc16a9 Slc22a4 Slc25a43 Slc26a11 Slc30a8 Slc38a11 Slc47a1
Slc4a4 Slc6a12 Slc6a20b Slc9a3 Slmap Smc2 Smpdl3b Spag11b Spint1 Spint4 Stk17b Stx18 Sult6b1 Sun3 Sun5 Sycp1 Taar9 Tacr2 Taf4b Tas2r131 Tbpl2 Me1 Timp4 Tjp2 Tll1
Tmem64 Tmem95 Tnc Tspo2 Tstd1 Txndc2 Ube2l6 Ugt2b5 Upk3a Usp18 Vgll1 Vsig10l Washc4 Wbp2nl Wnt3a Wnt5b Xcr1 Zbtb44 Zfp219 Zfp28 Zfp473 Zfp551 Zfp711 Zic2 Zic3
ZNF189

Down-regulated or lower (300):
Abcb4, Acap2, Acmsd, Adam11, Adamts6, Aimp1, Aldh3b1, Alkbh8, Anapc2, Angel2, Ankrd28, Ankrd46, Ankrd52, Anks3, Apcs, Ar, Arl6, Armc6, Arpc1a, Arpc5, Asb14, Asnsd1, Atg16l2, Atg9b, Atp11b,
Atp6v1a, Atp6v1e1, Atp8b2, Rad54l, Azin1, B3galt1, Bbox1, Bbs7, Bcl2l2, Bcl3, Bpifb1, Bysl, C10ORF62, C12ORF10, C14ORF166, C17ORF80, C19ORF57, C22ORF23, C2ORF88, C4ORF33, C9ORF131, Ccdc117, Ccnj, Ccnl1, Cd1d1,
Cd300lg, Cda, Celsr3, Cep70, Cetn3, Clca2, Cmpk1, Cnmd, Cnot1, Commd10, Coq8b, Cox7a2, Cpsf1, Crppa, Cryba4, Ctbp1, Ctss, Cwc22, Cxcl16, Dbnl, Dct, Ddx39a, Dedd2, Depdc7, Dlgap5,
Dnajc17, Dnajc21, Dph3, Drc10, Eaf2, Ebpl, Edem1, Efhd2, Eif2s1, Emd, Enpp3, Entrep1, Erap1, Evi2b, Exoc7, Exosc4, Fabp3, Fam193a, Fam50a, Fam53a, Fam53c, Fam76a, Fanci, Fbxl6, Fcf1,
Fmnl3, Fosl1, Fscn1, Gas2l1, Gemin5, Gng7, Gorasp2, Gpr61, Grhl1, Gtf2a1, Gtf3c5, Gucy1b1, Hao2, Hdgfl2, Heatr1, Hlx, Hmgxb3, Hoxb3, Hsd17b10, Hspbp1, Htatip2, Ifit1, Il18bp, Ilkap, Ip6k2,
ISY1-RAB43, Izumo1r, Kif5c, Klhl21, Kprp, Krt84, Krtcap2, Lama4, Lgals12, Lin9, Lmo7, Lmod3, LOC100130301, Lrrc8d, Lsm10, Ly6g6c, Lypd3, Lypd4, Maco1, Marcksl1, Marco, Mb, Mcm4, Med10, Mettl14,
Mid1, Mier2, Miga1, Mindy1, Morn1, Mrpl50, Mrps23, Mrps31, Mthfr, Mtif2, Mtmr6, Mtx2, Mvk, Myl6b, Myo5b, Myrip, Mzf1, NAT6, Ncoa2, Ndufa7, Nectin2, Neurl4, Nfatc1, Nin, Nipsnap3a,
Noc2l, Nodal, OR4C45, Or4m1, Osgin1, Pak1ip1, Palb2, Patz1, Pdyn, Peli1, Phox2a, Pkig, Pla2g6, Plaur, Plin1, Pnpla2, Poc1a, Ppcdc, Ppil1, Ppp1r13b, Ppp1r2, Ppp1r9a, Prdm10, Prkab1, Prox1,
Prpf18, Prpf40b, Prpsap1, Prss50, Psma7, Psmd8, Ptbp2, Ptgs2, Ptp4a3, Ptrh2, Pum1, Pyroxd2, Rcor2, Rd3, REG1A, Rfxank, Riok1, Riox2, Ripk3, Rnf121, Rnf186, Rpap3, Rpl30, Rps12, Sall3,
Scn10a, Sec16a, Sez6l2, Sft2d2, Sgip1, Sh3rf3, Shmt1, Slc10a1, Slc25a17, Slc25a32, Slc35b3, Slc35d2, Slc5a8, Slc75a1, Slpi, Sltm, Smu1, Snapc2, Socs3, Spata24, Spcs2, Spen, Spn, Srbd1, Srd5a3,
Srxn1, Sult1c2, Syce1, T, Taf12, Tarm1, Tbc1d10c, Tfap2d, Tfr2, Thumpd1, Timm22, Tlcd2, Tll2, Tm7sf2, Tmc4, Tmem183a, Tmem209, Tnn, Tnpo3, Tonsl, Tpp2, Traf5, Trmt1, Tsen34, Tssk4,
Ttc14, Ttl, Tubgcp3, Txn2, Txndc12, Ube2o, Ubxn6, Usp7, Utp18, Vps11, Vps4a, Wdr47, Wdr74, Wrnip1, Wwp2, Xcl1, Xirp2, Ybx1, Ythdc1, Zbtb2, Zdhhc22, Zhx1, ZNF25, ZNF395, ZNF790
